beta-alanine transmembrane transporter activity
Macaca mulatta, Gene Ontology annotations

Enables the transfer of beta-alanine from one side of a membrane to the other. Beta-alanine is 3-aminopropanoic acid.

Identifier: GO:0001761
Parent terms: is a neutral L-amino acid transmembrane transporter activity; is a carboxylic acid transmembrane transporter activity
Aspect: molecular function
Evidence codes: IBA biological aspect of ancestor; IEA electronic annotation

Genes annotated directly (2):
- SLC6A14 (solute carrier family 6 member 14): enables, IBA; IEA
- SLC6A6 (solute carrier family 6 member 6): enables, IEA
